negative regulation of glycogen catabolic process
Canis lupus familiaris, Gene Ontology annotations

Any process that stops, prevents, or reduces the frequency, rate or extent of the chemical reactions and pathways resulting in the breakdown of glycogen.

Identifier: GO:0045818
Synonyms: down regulation of glycogen catabolic process; down-regulation of glycogen catabolic process; downregulation of glycogen catabolic process; negative regulation of glycogen breakdown; negative regulation of glycogen catabolism; negative regulation of glycogen degradation
Parent terms: is a regulation of glycogen catabolic process; is a negative regulation of catabolic process; is a negative regulation of glycogen metabolic process
Regulates: negatively regulates glycogen catabolic process
Aspect: biological process
Evidence codes: IEA electronic annotation

Genes annotated directly (2):
- INS (insulin): involved in, IEA
- PPP1R3B (protein phosphatase 1 regulatory subunit 3B): involved in, IEA
